ADP-ribose diphosphatase activity
Gallus gallus, Gene Ontology annotations

Catalysis of the reaction: ADP-ribose + H2O = AMP + D-ribose 5-phosphate.

Identifier: GO:0047631
Synonyms: adenosine diphosphoribose pyrophosphatase activity; ADPR-PPase activity
Parent terms: is a pyrophosphatase activity
Aspect: molecular function
Evidence codes: IBA biological aspect of ancestor; IEA electronic annotation

Genes annotated directly (5):
- NUDT14 (nudix hydrolase 14): enables, IEA
- NUDT5 (nudix hydrolase 5): enables, IEA; IBA
- A0A8V0XG24: enables, IBA
- NUDT9 (nudix hydrolase 9): enables, IEA; IBA
- ADPRM (ADP-ribose/CDP-alcohol diphosphatase, manganese dependent): enables, IBA; IEA
